mitochondrial complex IV deficiency nuclear type 23
Rattus norvegicus, Rat Genome Database disease ontology annotations

A cytochrome-c oxidase deficiency disease characterized by infantile onset encephalopathy that has material basis in homozygous mutation in the COX11 gene on chromosome 17q22.

Identifier: DOID:0070485
Synonyms: MC4DN23
Parent terms: is a autosomal recessive disease; is a cytochrome-c oxidase deficiency disease
Evidence codes: ISO sequence orthology

Genes annotated directly (1):
- Cox11 (cytochrome c oxidase copper chaperone COX11): ISO from OMIM; ISO from ClinVar PMID:25741868
